Gene list: BL6881 (TSGA14)
Species: Homo sapiens
Database: Harmonizome dataset NURSA Protein Complexes
Set type: protein complex
Association: protein-protein complex associations by identification of protein in complex recovered using IP-MS
Measurement: protein complex by immuno-precipitation followed by mass spectrometry

Genes (169):
UBQLN1, RPL8, ZZZ3, TRIM21, CRBN, ANLN, DLST, HSPD1, CDC5L, SEPTIN9, TUBA1C, HDAC1, ACO1, HSPB1, DNAH11, S100A8, TRIP13, RPRD2, TBL1XR1, GTF2IRD1, TRA2A, VASP, DIABLO, PCBP1, LRRC8B,
RIF1, HNRNPM, HSD17B4, RPS8, MDC1, NAB2, POLR2E, EXOSC2, RACGAP1, ERC1, ABCA13, NAB1, EEF1A1, HSPA8, CKAP5, RPS3, DDX5, ASAP2, PTBP1, FLNA, MYO6, RPLP0, HSPA6, HNRNPK, ACTB,
RUVBL1, CNOT1, RFC2, RFC4, RPS3A, EVL, PARP1, TARDBP, RPS4X, NCOR1, DSG1, TRAPPC10, RBBP4, DOCK7, SMARCE1, NUMA1, PCMT1, TMPO, KDM1A, HSPA2, COBL, ACTG1, CEP170, NOLC1, HSPA1B,
PACS1, SEC13, HSPA1A, PBRM1, WDR35, DSP, TOP2A, CCAR2, SRRM2, LOC100289290, GEN1, ARHGEF2, B4GALT5, RPS2, DDX21, C4A, DDB1, PFKFB3, EXOSC10, DDX41, EIF4A1, GLYR1, PHGDH, WNK1, PCBP2,
RBM25, MAGED2, CCT3, ZDBF2, CIZ1, HNRNPU, OAS3, XIAP, TRAPPC9, FIP1L1, HNRNPH1, ZC3H18, HSPA5, VIM, LMNA, TUBB4B, KAT14, SEC16A, GTF3C5, DDX3X, RRBP1, MLLT1, EEF1A2, CHD8, ETS2,
HSP90AA1, RPL13, EXOSC9, TUBA3E, NUCLEOLIN, TUBA4A, RUVBL2, HSP90AB1, GOLGB1, GTF2I, SMARCA5, KIF23, XRCC6, TAF6, DIDO1, SLTM, FUBP3, NPM1, DDX17, MAD1L1, MTREX, MATR3, TLK2, SEPTIN7, AFF4,
TUBB6, CEP41, GCN1, CIP2A, DDX39A, YEATS2, SCYL2, PRPF19, RPL7, TCOF1, RBM39, TUBB, RFC1, DCD, CARD14, CCT2, PATL1, FHL3, TUBB3
